RNU4-25P
Homo sapiens, miEAA, NPInter precursor

microRNAs (3):
hsa-mir-150, hsa-mir-210, hsa-mir-181c
